# TFIIF-class transcription factor complex binding

Organism: Mus musculus
Source: Gene Ontology annotations
Aspect: molecular function
Evidence codes: IBA biological aspect of ancestor; IEA electronic annotation; ISO sequence orthology

Binding to a general RNA polymerase II transcription factor belonging to the TFIIF complex, one of the factors involved in formation of the preinitiation complex (PIC) by RNA polymerase II.

Genes annotated directly (2):
- Ctdp1 (CTD phosphatase subunit 1): enables, IEA; ISO
- Gtf2f1 (general transcription factor IIF, polypeptide 1): enables, IBA

Identifier: GO:0001096
Synonyms: TFIIF-class transcription factor binding
Parent terms: is a RNA polymerase II general transcription initiation factor binding
